GO term: protein ufmylation
Species: Sus scrofa
Database: Gene Ontology annotations
Description: Covalent attachment of the ubiquitin-like protein UFM1 to another protein.
Identifier: GO:0071569
Parent terms: is a protein modification by small protein conjugation
Child terms with annotated genes: protein polyufmylation (3)
Aspect: biological process
Evidence codes: IBA biological aspect of ancestor; IEA electronic annotation

Genes annotated directly (1):
- UBA5 (ubiquitin like modifier activating enzyme 5): involved in, IBA; IEA

Genes annotated directly: involved in, IEA (6):
UFC1, A0A8W4FGF6, UFM1, UFSP1, UFL1, DDRGK1
